Organism: Homo sapiens
Source: GenCC gene-disease validity submissions

Genes (1):
- MYH11 (myosin heavy chain 11): strong (autosomal dominant, Ambry Genetics); strong (autosomal dominant, Labcorp Genetics (formerly Invitae)) PMID:16444274 PMID:17666408

Disease: aortic aneurysm, familial thoracic 4
Identifier: MONDO:0007568
